CD40L Signalling Pathway
Mus musculus, SMPDB, Enrichment Map gene sets

Identifier: SMP0089759
Note: members projected from human orthologs

Genes (14):
Dusp1, Traf6, Traf3, Map3k1, Ikbkb, Mapk14, Nfkb1, Cd40lg, Cd40, Ikbkg, Chuk, Tnfaip3, Elp1, Nfkbia
